Structure: developing hermaphrodite gonad
Species: Caenorhabditis elegans
Database: WormBase anatomy annotations
Description: immature gonadal structure of hermaphrodite.
Identifier: WBbt:0006903
Parent terms: is a hermaphrodite gonad
Child terms with annotated genes: gon herm dut (1)

Genes expressed here (5):
- egl-13 (HMG box domain-containing protein;Transcription factor egl-13): partial, WBPaper00042262
- jun-1 (BZIP domain-containing protein;Transcription factor jun-1): WBPaper00042262
- lep-2 (E3 ubiquitin-protein ligase makorin): WBPaper00049156
- lin-4 (ncRNA): WBPaper00026854
- mir-237 (ncRNA): WBPaper00026854

Genes expressed here: WBPaper00041419 (12):
isw-1, lir-2, pha-4, ham-1, ztf-7, zip-8, attf-4, efl-3, ceh-38, F57C9.4, blmp-1, fos-1

Further genes annotated to more specific terms (1):
pnc-1
